# steroid metabolic process

Organism: Pseudomonas aeruginosa PAO1
Source: Gene Ontology annotations
Aspect: biological process
Evidence codes: IEA electronic annotation

The chemical reactions and pathways involving steroids, compounds with a 1,2,cyclopentanoperhydrophenanthrene nucleus.

Genes annotated directly (1):
- pslM (FAD-binding dehydrogenase): involved in, IEA

Further genes annotated to more specific terms (1):
rhlB

Identifier: GO:0008202
Synonyms: steroid metabolism
Parent terms: is a lipid metabolic process
Child terms with annotated genes: sterol metabolic process (1)
